Organism: Homo sapiens
Source: Enrichr library Rare Diseases AutoRIF Gene Lists
Set type: genes associated with a disease
Resource: https://amp.pharm.mssm.edu/geneshot/

Genes (69):
PKD2 INTU NEK4 CPLANE1 TMEM138 USH1C INPP5E USH1G CEP290 ATXN10 IFT57 DOLK TF RPGRIP1 MPP4 B9D2 RHOA C2 GLI3 F10 OFD1 RPGRIP1L AHI1 INVS TCTN1
DVL1 TMEM107 ROR2 KIAA0753 SHH NPHP1 TMEM237 MAL RAB8A OSM CC2D2A NPHP4 CC2D2B WNT5A C2CD3 DYNC2H1 MICAL3 MTOR IFT46 TMEM216 EVC2 IFT74 CSPP1 TCTN2 TMEM231
BBS4 EXOC3L2 TTL WDPCP CELSR2 MKS1 GLI2 TMEM67 EXOC4 KIF17 B9D1 CEP76 RFX3 CEP20 ARL13B IFT172 FER NODAL PKHD1

Set: Meckel syndrome type1
